Mast-Cell Activation via IgE Signaling
Homo sapiens, Enrichr library Elsevier Pathway Collection

Set type: genes taking part in a curated pathway
Resource: http://www.transgene.ru/disease-pathways/

Genes (86):
LCP2 STAT3 MAP2K7 PRKCB KITLG BTK MALT1 IGHE MAP3K1 VEGFA PLD2 TPH1 GAB2 JAK2 STIM1 BCL10 CDC42 MAPK14 MAP2K1 CCL11 TRAF6 GRAP2 CXCL8 CEBPA VAV1
UCN LAT2 PLCG1 FCER1A TPSAB1 PPARG FCGR2B HIF1A TAC1 HDC PRKCD CCL2 SOS1 PRKCA SP1 ANG XYLT1 MS4A2 STAT5A AKT1 NCK1 PLCG2 FCER1G POMC REN
LAT CCL5 NR1H3 LYN IL6 CARD11 HAS2 CCL7 ITPR1 TNF EDN1 GRB2 LEP RAC1 SHC1 MAP2K6 PAK1 INPP5D B3GAT3 ORAI1 STAT1 MAPK8 PDPK1 KIT CMA1
CEBPB IQGAP1 CRH BLNK SYK HAS1 RAF1 CREB1 SST PTPN11 NFKBIA
